Interleukin-17 (IL17)
Therapeutic Target Database, successful target

Gene: IL17A
Synonyms: Interleukin-17A; IL-17A; IL-17; Cytotoxic T-lymphocyte-associated antigen 8; Cytotoxic T lymphocyte-associated antigen 8; CTLA8; CTLA-8
Class: Cytokine: interleukin
Function: The heterodimer formed by IL17A and IL17F is a ligand for the heterodimeric complex formed by IL17RA and IL17RC. Involved in inducing stromal cells to produce proinflammatory and hematopoietic cytokines. Ligand for IL17RA and IL17RC.

Drugs by highest clinical status
Approved: Ixekizumab (modulator); Brodalumab (modulator); Bimekizumab
Phase 2: CJM112 (inhibitor); CNTO-6785; ABT-122 (modulator)
Phase 1/2a: COVA322 (modulator)
Phase 1/2: SHR-1314 (inhibitor)
Phase 1: SCH-900117 (modulator); ABBV-257 (inhibitor); ALX-0761 (modulator)
Discontinued in Phase 1: RG-4934; RO7040547
